# sexual dysfunction

Organism: Homo sapiens
Source: Rat Genome Database disease ontology annotations
Evidence codes: EXP inferred from experiment

A male reproductive system disease that is characterized by disturbances in sexual desire or performance.

Genes annotated directly (5):
- DDO (D-aspartate oxidase): EXP from CTD PMID:16525061
- PTGER1 (prostaglandin E receptor 1): EXP from CTD PMID:18726914
- PRL (prolactin): EXP from CTD PMID:10084644
- PTGER4 (prostaglandin E receptor 4): EXP from CTD PMID:18726914
- PTGER2 (prostaglandin E receptor 2): EXP from CTD PMID:18726914

Further genes annotated to more specific terms (47):
ADAMTSL2, AGER, AGT, AKT1, ANGPT2, APOD, BAD, BAX, BCL2, BCL2L1, BDNF, CASP3, CCND1, CCND2, CFL1, CNR1, DYNLL1, EDN1, EDNRA, FABP4, FGF2, GJA1, GRIN3A, GRK2, HDAC3,
HDAC4, IGFBP3, IL6, KDR, MCAM, NOS1, NOS2, NOS3, P2RY1, P2RY2, PDE5A, PRKG1, SHBG, SIRT1, TGFB1, TGFBR2, THBD, TNF, TPH2, VEGFA, VIP, XRCC1

Identifier: DOID:1876
Synonyms: Physiological Sexual Disorder; physiological sexual disorders; physiological sexual dysfunction; physiological sexual dysfunctions; sex disorders
Parent terms: is a male reproductive system disease
Child terms with annotated genes: premature ejaculation (2); impotence (46)
